# ROCK1 (Rho associated coiled-coil containing protein kinase 1)

Organism: Homo sapiens
Source: KEA3, ARCHS4.coexp library
Content: genes co-expressed with the kinase across public RNA-seq samples

Co-expressed genes (300):
ACAP2, ACTR2, ACTR3, ADAM10, AFF1, AHCTF1, AHNAK, AHR, AKAP13, ANKRD11, ANKRD13A, ANKRD44, APAF1, APOL6, ARFGEF1, ASAP1, ASXL2, ATM, ATP11B, ATP9B, ATXN1L, ATXN7, BACH1, BAZ1A, BIRC6,
BLTP1, BMP2K, BNIP3L, BOD1L1, BPTF, BRWD3, CASP8AP2, CAST, CBL, CCDC88C, CDC42EP3, CDK12, CDK13, CEP120, CEP192, CEP350, CFLAR, CHD1, CHD2, CLEC7A, CNTRL, COMMD2, CR1, CSGALNACT2, CTSS,
CYBB, CYLD, DDX60L, DENND3, DICER1, DMXL1, DMXL2, DNAJB14, DNAJC13, DOCK10, DOCK11, DOCK2, DOCK8, DPYD, EEA1, EIF3A, ELF1, ELK4, EMB, EP300, EPB41, EPS15, ERBIN, ETS1, EVI2B,
FAM13B, FAM91A1, FGL2, FLI1, FOXN3, FRYL, FYB1, GCA, GCC2, GNA13, GOLGA4, GOLGB1, GPCPD1, GVINP1, HACD4, HELB, HERC1, HIPK3, HLA-DQA1, HNRNPU, IGF2R, IKZF1, IL17RA, IQGAP1, IRAK3,
ITGA4, ITPR2, ITSN2, JAK2, JARID2, JMJD1C, KAT6A, KDM7A, KIF13B, KIF5B, KMT2C, KRT18P31, KTN1, LCP1, LCP2, LNPEP, LRBA, LRRFIP1, LRRK2, LY75, LYN, LYST, MACF1, MALT1, MAP3K1,
MAP3K2, MAP3K5, MARCHF8, MARF1, MBD2, MBNL1, MBNL3, MCL1, MCTP2, MED13, MED13L, MIS18BP1, MKRN1, MNDA, MOB1A, MPEG1, MTDH, MXD1, MYCBP2, MYO9B, MYSM1, N4BP2L2, NAIP, NAMPT, NBPF19,
NEK7, NEMF, NFAT5, NFATC2, NFATC3, NIBAN1, NIN, NIPBL, NKTR, NLRC4, NSD1, NUFIP2, OGFRL1, OSBPL8, PAK2, PARP14, PARP4, PARP8, PCF11, PCMTD1, PCNX1, PDE7A, PDS5A, PHF20L1, PHF3,
PICALM, PIK3AP1, PIK3CA, PIK3CG, PLEKHA2, PLXNC1, PPP1R12A, PPP1R26P1, PPP4R2, PPP4R3A, PRP4K, PRPF40A, PRRC2C, PRSS3P3, PTAR1, PTBP3, PTPN12, PTPRC, PTPRE, PTPRJ, RANBP2, RASSF2, RASSF3, RBL2, RBM25,
RBMS1, REL, RESF1, RIC1, RICTOR, RIPOR2, RNF169, RNF213, ROCK2, RPAP2, SAMD9L, SCAF11, SCAF8, SCLT1, SETD2, SETX, SFPQ, SFT2D2, SHOC2, SKAP2, SLC12A6, SLFN5, SLK, SLMAP, SLTM,
SMARCA2, SMCHD1, SMG1, SMG1P1, SMG1P3, SNX18, SORL1, SOS2, SP1, SP100, SPATA20P1, SPG11, SPOPL, SSH2, STK10, STK4, STRN, STT3B, SUZ12, SYK, SYNE2, SYNE3, TAB2, TACC1, TAF1,
TAOK1, TASOR, TCP11L2, TEP1, TET2, TLN1, TLR1, TLR4, TLR6, TLR8, TMEM154, TMEM9B, TMOD3, TOP1, TPR, TRANK1, TRGV1, TRIM38, TRIM58, TRIP11, TRIP12, TRPM7, TUT7, UACA, UBR5,
UHRF2, USF3, USP12, USP15, USP24, USP34, UTRN, VCPIP1, VPS13B, VPS13C, WAC, WAPL, WDFY3, WDR26, WIPF1, WNK1, XRN1, ZBTB34, ZBTB37, ZC3H11A, ZDHHC20, ZFC3H1, ZNF37A, ZNF518A, ZZEF1
